# small vertebrae

Organism: Mus musculus (genes given as human orthologs)
Source: Harmonizome dataset MPO Gene-Phenotype Associations
Set type: phenotype
Association: gene-phenotype associations from phenotyping studies of knockout mice
Measurement: association by various assays depending on phenotype

Genes (13):
GPR87, POFUT1, WNT5A, IRF6, FGFR3, GGT1, PHEX, DYM, BMPER, HDAC2, RPS6KA3, NKX3-2, PRKG2

Link: http://www.informatics.jax.org/searches/Phat.cgi?id=MP:0004610
